transmembrane receptor protein kinase activity (GO:0019199)
Caenorhabditis elegans, WormEnrichr library GO Molecular Function GeneRIF Predicted zscore

Set type: genes predicted for the term from their co-expression with genes already linked to it

Genes (200):
aat-3, aex-3, afd-1, agr-1, ajm-1, alg-1, apa-2, apb-1, aqp-2, arrd-25, arrd-4, asd-2, atf-6, B0198.3, bam-2, bed-2, C02B10.3, C05A9.2, C05D9.7, C05E11.3, C06B8.7, C16H3.3, C17H11.6, C35E7.4, C52B9.8,
cbp-1, ccep-290, cdh-4, cdh-9, ced-11, ceh-20, ceh-27, ceh-48, ceh-6, cey-1, cfz-2, chd-3, chd-7, chts-1, clec-78, cnt-2, coh-1, col-121, crb-1, cutl-28, cwn-2, daf-1, daf-19, ddr-1, ddr-2,
dep-1, dex-1, dgn-1, din-1, dip-2, dlg-1, dpy-17, dpy-21, dpy-22, dpy-27, dsh-1, dyf-7, ebax-1, efn-4, egl-30, egl-46, elt-1, ephx-1, F07C6.4, F10G8.8, F11D5.1, F14B4.1, F20C5.6, F26F12.3, F27D4.6,
F33G12.6, F46H5.4, F47G4.4, F52G3.1, F53B3.5, F54E4.3, F57A8.1, F57G12.1, flcn-1, fmi-1, fmil-1, frm-2, ftt-2, gei-4, gei-8, goa-1, gogo-1, gpb-1, grdn-1, grk-1, hbl-1, hlb-1, hmr-1, hpk-1, hst-3.2,
ifa-3, igcm-3, ina-1, inx-3, jac-1, jmjd-3.1, K09F5.6, kal-1, ldb-1, let-19, let-526, lgl-1, lin-17, lin-66, lrch-1, lron-11, mab-20, madd-2, magi-1, mbk-2, mec-8, mel-11, mig-10, mig-15, miz-1,
myrf-2, nab-1, ncam-1, ncx-3, nhl-3, nlr-1, nsy-1, nsy-4, pha-4, plx-2, pptr-1, pqn-73, pros-1, ptp-3, ptr-5, ptrn-1, R03H10.2, R09E10.5, rga-2, rgs-1, rhgf-2, rig-1, rig-3, rsf-1, sax-3,
scd-1, sdn-1, set-19, shn-1, skr-21, sma-1, smp-1, snf-1, spc-1, sup-26, sup-37, syd-1, syd-2, syd-9, syg-1, syg-2, T09B4.5, T20F5.4, tag-278, ten-1, toca-1, tol-1, tsp-17, ttbk-7, ttx-1,
ttyh-1, unc-44, unc-5, unc-6, unc-70, unc-73, unc-84, vab-1, vab-15, vab-3, vav-1, W03G11.4, W06H8.6, wrk-1, Y39G10AR.11, Y43F8C.3, Y49A10A.2, Y64G10A.7, Y67D8C.9, zag-1, zfh-2, zfp-1, zig-10, ZK287.1, ztf-6
